Eye Photoreceptor Cell Differentiation (GO:0001754)
Homo sapiens, Enrichr library GO Biological Process 2026

Set type: genes annotated to a Gene Ontology biological process
Resource: http://www.geneontology.org/

Genes (17):
- CEP290 (centrosomal protein 290)
- DZANK1 (double zinc ribbon and ankyrin repeat domains 1)
- RDH13 (retinol dehydrogenase 13)
- NKD1 (NKD inhibitor of Wnt signaling pathway 1)
- TH (tyrosine hydroxylase)
- RPGR (retinitis pigmentosa GTPase regulator)
- RORB (RAR related orphan receptor B)
- VEGFA (vascular endothelial growth factor A)
- MYO7A (myosin VIIA)
- SDK2 (sidekick cell adhesion molecule 2)
- PROM1 (prominin 1)
- PPP2R3A (protein phosphatase 2 regulatory subunit B''alpha)
- POC5 (POC5 centriolar protein)
- DSCAM (DS cell adhesion molecule)
- AGTPBP1 (ATP/GTP binding carboxypeptidase 1)
- STAT3 (signal transducer and activator of transcription 3)
- TULP1 (TUB like protein 1)
